Relations of Homo sapiens CYP2C9 in curated interaction databases, through Pathway Commons

CYP2C9 interacts with ACSL3 (BioGRID) [PMID 34079125]; ADCY9 (BioGRID) [PMID 34079125]; ADGRE5 (IntAct/BioGRID) [PMID 28514442, 33961781]; ALDH3A2 (BioGRID) [PMID 34079125]; ANKLE2 (BioGRID) [PMID 34079125]; ARFGAP3 (BioGRID) [PMID 34079125]; ATP13A1 (BioGRID) [PMID 34079125]; ATP2B1 (BioGRID) [PMID 34079125]; CAMLG (BioGRID) [PMID 34079125]; CANX (BioGRID) [PMID 34079125]; CCDC47 (BioGRID) [PMID 34079125]; CDC37 (IntAct/BioGRID) [PMID 21163940]; CDKAL1 (BioGRID) [PMID 34079125]; CKAP4 (BioGRID) [PMID 34079125]; CLCC1 (BioGRID) [PMID 34079125]; CYP2C18 (IntAct/BioGRID) [PMID 26186194, 28514442, 33961781]; CYP2C19 (IntAct/BioGRID) [PMID 28514442, 33961781]; CYP2D6 (BioGRID) [PMID 19448135]; CYP3A4 (BioGRID) [PMID 20215413]; DDRGK1 (BioGRID) [PMID 34079125]; DHCR7 (BioGRID) [PMID 34079125]; DNAJC1 (BioGRID) [PMID 34079125]; ECSIT (BioGRID) [PMID 21163940]; EMD (BioGRID) [PMID 34079125]; ERC1 (BioGRID) [PMID 34079125].
CYP2C9 interacts with ESYT1 (BioGRID) [PMID 34079125]; FAF2 (BioGRID) [PMID 34079125]; FNDC3A (BioGRID) [PMID 34079125]; HMOX2 (BioGRID) [PMID 34079125]; HNRNPA1L2 (IntAct/BioGRID) [PMID 30021884]; HUWE1 (BioGRID) [PMID 34079125]; ITPR2 (BioGRID) [PMID 34079125]; ITPR3 (BioGRID) [PMID 34079125]; JPH1 (BioGRID) [PMID 34079125]; KTN1 (BioGRID) [PMID 34079125]; LEMD3 (BioGRID) [PMID 34079125]; LMAN1 (BioGRID) [PMID 34079125]; LRRC49 (BioGRID) [PMID 34079125]; LRRC59 (BioGRID) [PMID 34079125]; MACO1 (BioGRID) [PMID 34079125]; MAST1 (IntAct/BioGRID) [PMID 21163940]; MIA3 (BioGRID) [PMID 34079125]; NBR1 (BioGRID) [PMID 34079125]; NDC1 (BioGRID) [PMID 34079125]; NPLOC4 (BioGRID) [PMID 34079125]; NSDHL (BioGRID) [PMID 34079125]; PDCL (BioGRID) [PMID 34079125]; PDE3B (BioGRID) [PMID 34079125]; PDZD8 (BioGRID) [PMID 34079125]; PGRMC1 (BioGRID) [PMID 34079125].
CYP2C9 interacts with PGRMC2 (BioGRID) [PMID 34079125]; PLXNB2 (BioGRID) [PMID 34079125]; POR (BioGRID/HPRD) [PMID 9398194, 19448135, 34079125]; PREB (BioGRID) [PMID 34079125]; PSMC3 (BioGRID) [PMID 34079125]; PSMD1 (BioGRID) [PMID 34079125]; PSMD4 (BioGRID) [PMID 34079125]; PTPN1 (BioGRID) [PMID 34079125]; RAB3D (IntAct/BioGRID) [PMID 21163940]; RABL3 (BioGRID) [PMID 34079125]; RBM11 (BioGRID) [PMID 34079125]; RNF32 (IntAct/BioGRID) [PMID 21163940]; RPN1 (BioGRID) [PMID 34079125]; SEC22B (BioGRID) [PMID 34079125]; SEC23IP (BioGRID) [PMID 34079125]; SEC63 (BioGRID) [PMID 34079125]; SLC12A2 (BioGRID) [PMID 34079125]; SLC33A1 (BioGRID) [PMID 34079125]; SMPD4 (BioGRID) [PMID 34079125]; SRPRA (BioGRID) [PMID 34079125]; SRPRB (BioGRID) [PMID 34079125]; SSR3 (IntAct/BioGRID) [PMID 30021884]; STAMBP (IntAct/BioGRID) [PMID 21988832]; STAT5A (BioGRID) [PMID 21988832]; STBD1 (BioGRID) [PMID 34079125].
CYP2C9 interacts with STIM1 (BioGRID) [PMID 34079125]; STIM2 (BioGRID) [PMID 34079125]; STT3B (BioGRID) [PMID 34079125]; STX18 (BioGRID) [PMID 34079125]; STX5 (BioGRID) [PMID 34079125]; SUN1 (BioGRID) [PMID 34079125]; SYNE1 (BioGRID) [PMID 34079125]; SYNE2 (BioGRID) [PMID 34079125]; TACC1 (BioGRID) [PMID 34079125]; TMEM199 (BioGRID) [PMID 34079125]; TOMM40 (IntAct/BioGRID) [PMID 28514442, 33961781]; TOR1AIP1 (BioGRID) [PMID 34079125]; TOR1AIP2 (BioGRID) [PMID 34079125]; TPGS1 (BioGRID) [PMID 34079125]; TRIM13 (BioGRID) [PMID 34079125]; TRPM7 (BioGRID) [PMID 34079125]; TUBAL3 (BioGRID) [PMID 34079125]; UBE2J1 (BioGRID) [PMID 34079125]; UBXN4 (BioGRID) [PMID 34079125]; VAPA (BioGRID) [PMID 34079125]; VAPB (BioGRID) [PMID 34079125]; VCP (BioGRID) [PMID 34079125]; VEZT (BioGRID) [PMID 34079125]; VRK2 (BioGRID) [PMID 34079125]; WDR41 (BioGRID) [PMID 34079125].
CYP2C9 interacts with WWOX (BioGRID) [PMID 34079125]; YKT6 (BioGRID) [PMID 34079125]; ZCCHC8 (BioGRID) [PMID 34079125]; ZMPSTE24 (BioGRID) [PMID 34079125].